Gene set: GOBP_RESPONSE_TO_GROWTH_FACTOR
Species: Homo sapiens
Database: MSigDB 2026.2.Hs, GO biological process
Description: response to growth factor
Exact source: GO:0070848

Members (718):
DOK5, ID1, MIR214, CD44, GDF10, HES1, MIR329-1, MIR373, MIR342, LUM, DDIT4, SKOR2, ZDHHC17, EMD, LTBP3, SLC39A5, CHRDL2, LCN2, PDE8A, HDAC2, RIPK1, FGF10, FGF1, CLDN5, USP9Y,
SPHK1, ACVR2B, NTRK2, P2RY1, OGT, DAND5, WASF1, WFIKKN2, SOX9, FGF19, SPRY1, MYO1C, SMAD1, SULF1, HIF1AN, FKBP8, TGFBRAP1, KLF4, PALS1, SMAD5-AS1, MIR130A, MIR93, MIR498, SMOC2, HRG,
FYN, HHEX, ARNT, MIR15B, MIR15A, LRG1, DAB2, MEF2C, GSTP1, CXCL13, TGFBR3, NGLY1, APAF1, LTBP4, PDCD6, FGFRL1, NOG, MIR125B1, BCL9L, EIF4A3, SAP130, FGF22, PDCD5, FOXH1, DAB2IP,
CASR, HSPA1A, MIR302B, SOS1, MIR106A, EID2, RAMP2, PPP1R8, FGF18, NR3C1, APPL2, ADAMTS12, NLK, LRIT3, TLR4, ANKRD1, NGF, MIR10A, MAP1B, NTF3, ITGB1, PTH, VWC2L, MEIS2, MIR1298,
ITGB1BP1, PSG9, MAP2K3, FBXW7-AS1, UBE2O, FGFR1, MIR18A, FGF4, SHOC2, OVOL2, SOST, MIR199A1, ELK1, NUS1, BMP4, PBLD, HTRA2, MIR361, MAPKAPK2, PPARA, ACTA2, SNW1, RGMB, GAREM1, PDPK1,
ATP2B4, SPRY2, GALNT3, RGMA, TMEM204, EEF1A1, ARF6, PROX1, EMILIN1, ARK2C, CASP3, TET1, FOXC1, MIR101-1, MIR100, CCNA2, ZNF423, CRIM1, DYNC1LI2, ILK, SULF2, SKOR1, NR4A1, MIR199B, APP,
PDGFB, CUL1, SAP30, MIR372, SHC1, SCUBE2, CRIPTO, HTRA3, SMURF2, BMPR2, ZFP36, SFRP1, FBXL15, FOXD1, PRMT5, AGT, BLOC1S6, SIRT1, ATF2, SOX2, KDR, SDCBP, LEFTY1, FLCN, BMPR1A,
RAPGEF2, PIK3CD, SOX11, MIR323A, LRP8, RBBP7, FGF16, MMRN2, SLIT2, JUN, GRIA1, ANGPT2, SMAD5, CFL1, CAT, GREM2, MIR296, DLX3, BMP8B, XCL1, MIR212, CD109, EHD4, FSHB, TNFAIP6,
ING2, ACVR2A, INTS9, ADAMTSL2, CDKN1C, RELA, CRKL, FGFR4, BAG4, ERN1, MIR142, MIRLET7A1, IQGAP1, PDGFRL, MIR19A, NEDD4, NKX2-1, KCNC1, MIR27A, MAP3K7, NDNF, MARS1, SNRNP70, FERMT2, FBXO43,
SMAD2, SNAI2, PRKCB, AMHR2, PRKD1, BMP8A, FLT4, RBBP4, ADAM9, MIR200C, RACK1, STRAP, MIR885, BMP7, PXN, STUB1, FGF21, LDLRAD4, PIN1, RGCC, SMAD7, LIMS1, WNT7A, SRD5A1, HIVEP1,
ZYX, MIR490, FGFR3, SMAD6, PRDM16, MIR181A2, MIRLET7G, MIR19B1, BMPER, FMOD, AKT1S1, NTRK1, FGF7, MEN1, KIDINS220, SPRED1, IL1B, SOX6, SOX5, MYOCD, OPRD1, MTSS2, TGFB1I1, VEGFD, MIR30B,
LEFTY2, DMD, OTX2, VASN, TGFB2, ISL1, FGF8, TBX20, VEGFB, COL4A2, RDX, CITED1, MED1, ZFYVE27, WNT4, SPI1, ZBTB7A, ARID4A, DUSP3, MIR27B, ADGRG1, CSTF2, HAS1, MIR503, DLL1,
VEPH1, CEP128, LRP2, SINHCAF, HDAC1, STK11, LTBP2, ACAP2, GDF1, EHD1, PARP1, JCAD, RNF111, CCN3, MIR149, MIR98, ACVR1B, GDF7, PGF, GRB10, SYAP1, NUMA1, MAPK7, ROBO1, WWOX,
NFIA, ABL1, MIR196A1, SPINT1, GCLM, GREM1, FSTL3, CHRDL1, BPTF, TGFBR1, TGFBR3L, TMEM53, RAPGEF1, ZFHX3, HSP90AA1, DDIT3, PTK2, HYAL1, WNT5A, MXRA5, ZFYVE9, PDGFRA, CADM4, FRS2, NR2F2,
CPS1, FER, GDF11, MIR29B1, TMEM100, MIR376C, SMAD9, URI1, RPS6KB1, CAV1, GAS1, FLT1, BRMS1L, KNSTRN, FNDC4, TPR, BCAR1, NOTCH1, GDF3, MIR573, SPART, TMEM119, GIT1, DDR2, RUNX3,
DLX1, FIBP, FLRT2, CHURC1, TGFB1, CFLAR, SOSTDC1, DLX5, MIR145, TSPAN32, SACK1G, EEF2, CREB3L1, MIR195, MIR16-1, BECN1, WNT2, BDNF, HPGD, RBPMS2, DDX5, KDM5B, CALCA, FAM89B, CYFIP2,
ANXA1, RUNX2, FERMT1, GDF2, MIR9-1, RAP1GAP, BAMBI, VWC2, GFRA1, FLRT3, HES5, NTF4, COL1A1, SHISA2, ITGB3, SH3GL2, BAIAP2, SIN3A, LEMD3, RBPJ, MIR26A1, MIR140, CDH3, HAP1, DLL4,
BMPR1B, MIRLET7F1, INPP5K, ZNF703, MIR4632, MAPT, NPR2, TRIM33, SFRP4, IL4, SMURF1, MIR21, TGIF1, CRB2, ZFP36L2, DUSP22, NREP, MIR204, DKK3, RBX1, SORL1, SUDS3, STAT5B, FGF20, FLRT1,
CREBBP, HIPK2, ACVR1, SPRY4, SCX, TSC22D1, PTPN1, DCN, MIR210, SMAD3, NTRK3, IL17F, ADAM17, BRMS1, GDF15, ITGA3, MIR1224, CDKN2B, KCP, ASPN, PIK3CB, FGF3, HEYL, CRK, LATS2,
VEGFC, CER1, UBE2D1, CCBE1, FGF17, ITGA5, KIF16B, HSP90AB1, EEF2K, PCSK6, ADISSP, SNX25, FKBP1A, FGF5, SPRY3, ZNF451, FOS, MEGF8, PPP1R9B, MIR497, CCN1, IL12B, ELAPOR2, FEZ1, ITGB5,
VTN, STAT3, CLDN1, HGS, FASLG, PITX3, APLN, GDF5, GCNT2, USP9X, MIR146A, FGF6, NOS1, ROCK1, SHCBP1, EDN1, MT3, ENG, ZFP36L1, RAB35, FGFR2, MAPK3, PDGFD, EPHA2, NRROS,
GDF6, FOLR1, IER2, PHOX2B, MIR10B, LATS1, CCL5, NBL1, NRP1, SKIL, MIR424, SCUBE1, CEP57, CDH5, ARPC3, USP8, FBN2, PPM1A, NFKBIZ, WFIKKN1, MIR1-1, GPR155, SPRED2, CXCL8, EP300,
CBL, PTPRK, PLCG1, CIB1, MIR339, PDGFRB, SLC4A7, FGF9, GAB1, MIR17, STK16, TGFBR2, NRXN1, LRRC32, ZEB2, DOCK3, HTRA4, TGFB3, CHRD, USP15, WNT1, ZMIZ1, GOT1, LGMN, CITED2,
MIR20A, ADAMTS3, TWF2, EPN2, TRIM71, CD63, BMP2, ERFE, KL, EGFR, ERBB2, RAP1A, SLC2A10, LHX1, DUSP6, ACVR1C, CCL2, SAP30L, COL1A2, ANGPT1, COL3A1, PENK, KAT2A, NPTN, MICOS10-NBL1,
AGTR2, BMP10, CPNE3, HYAL2, BMP6, E2F1, XIAP, MTMR4, CAD, THBS1, TBX1, PLK5, VEGFA, FURIN, GPC1, FGF23, ADAMTS7, SEMA6A, MT1G, AKT1, FST, EGR3, PDE2A, MAGI2, ING1,
VSTM2A, HIF1A, TBX2, CREB1, MAPK1, SRC, NRP2, GATA4, CYFIP1, PTPN12, POU5F1, GDF9, ARRB2, CSNK1E, TWSG1, HJV, GATA6, SKP1, FLT3, MCM7, HGF, HAS2, UBE2D3, IBSP, GCLC,
MSTN, FGFBP3, MIR302C, MYC, MIR520C, VIL1, FBN1, IL17RD, PPARG, DNM3OS, MAPK14, POSTN, SMAD4, KMT2A, GIPC1, SCGB1A1, MDM2, ASCL1, HFE, DSTYK, PEG10, CORO1B, SNX6, AVP, PMEPA1,
PAK2, CTNNB1, BGLAP, SKI, PTPN11, PDE3A, XBP1, BMP5, CILP, MIR30A, IL12A, PRKD2, CASK, MAP2K5, ARID4B, ACVRL1, HSPB1, SPRED3, MIR183, STMN2, ERRFI1, ROCK2, TBC1D7, PIK3CA, FOXO3,
ZPR1, MIR23A, SCUBE3, TFAP2B, TMEM108, WNT10A, KCNC2, GLG1, MIRLET7B, PRMT1, PDCD4, FRS3, SNCA, CIDEA, FGF2, RAB14, FNTA, APPL1
